L-valine:pyruvate transaminase activity
Escherichia coli K-12, Gene Ontology annotations

Catalysis of the reaction: L-valine + pyruvate = 3-methyl-2-oxobutanoate + L-alanine.

Identifier: GO:0009042
Synonyms: valine-pyruvate aminotransferase activity; valine-pyruvate transaminase activity
Parent terms: is a L-alanine:oxo-acid transaminase activity
Aspect: molecular function
Evidence codes: IBA biological aspect of ancestor; IDA direct assay; IEA electronic annotation

Genes annotated directly (1):
- avtA (valine--pyruvate aminotransferase): enables, IDA PMID:4616947; IEA; IBA
